# spindle assembly involved in female meiosis

Organism: Macaca mulatta
Source: Gene Ontology annotations
Aspect: biological process
Evidence codes: IEA electronic annotation

The aggregation, arrangement and bonding together of a set of components to form the spindle during a meiotic cell cycle in females. An example of this is found in Drosophila melanogaster.

Genes annotated directly: involved in, IEA (4):
- DDB1 (damage specific DNA binding protein 1)
- SKA1 (spindle and kinetochore associated complex subunit 1)
- SKA2 (spindle and kinetochore associated complex subunit 2)
- SKA3 (spindle and kinetochore associated complex subunit 3)

Further genes annotated to more specific terms (1):
NDC80

Identifier: GO:0007056
Parent terms: is a meiotic spindle assembly; part of female meiotic nuclear division
Child terms with annotated genes: spindle assembly involved in female meiosis I (1)
